MHC class II protein binding, via antigen binding groove
Macaca mulatta, Gene Ontology annotations

Binding to the antigen binding groove of major histocompatibility complex class II molecules.

Identifier: GO:0042658
Synonyms: major histocompatibility complex class II protein binding, via antigen binding groove
Parent terms: is a MHC class II protein binding; part of MHC class II protein complex binding
Aspect: molecular function
Evidence codes: IEA electronic annotation

Genes annotated directly (1):
- CD74 (CD74 molecule): enables, IEA
